Gene list: Nonaka myopathy
Species: Homo sapiens
Database: Enrichr library Rare Diseases AutoRIF Gene Lists
Set type: genes associated with a disease
Resource: https://amp.pharm.mssm.edu/geneshot/

Genes (34):
ACE, ALG2, ATF4, ATF6, ATXN3, BAG3, BAX, BCL2, CAPN3, CDA, DAG1, DMD, DNAJB6, DYSF, EBP, FKRP, GNE, HDAC6, HSPB8, MSC, MTM1, MYH7, NOTO, PDK1, PTEN,
SELENON, SEPTIN4, SPR, SRI, TAT, TLE5, VCP, WNK1, XIAP
